Organism: Drosophila melanogaster
Source: FlyEnrichr library GO Molecular Function 2018
Set type: genes annotated to a Gene Ontology molecular function

Genes (15):
Ppcdc, Urod, b, Gad1, CG5618, r-l, GC, SamDC, Ddc, Tdc1, Odc1, Odc2, amd, Tdc2, Hdc

Set: carboxy-lyase activity (GO:0016831)
